Dilated Heart Left Ventricle MP:0002753
Mus musculus, Enrichr library MGI Mammalian Phenotype Level 4 2024

Set type: genes associated with a phenotype
Resource: http://www.informatics.jax.org/

Genes (94):
- Abcc9 (ATP-binding cassette, sub-family C member 9)
- Ace2 (angiotensin converting enzyme 2)
- Acot12 (acyl-CoA thioesterase 12)
- Adipoq (adiponectin, C1Q and collagen domain containing)
- Agtr2 (angiotensin II receptor, type 2)
- Aifm1 (apoptosis-inducing factor, mitochondrion-associated 1)
- Alpk3 (alpha-kinase 3)
- Ap1ar (adaptor-related protein complex 1 associated regulatory protein)
- Arhgap40 (Rho GTPase activating protein 40)
- Atp2a2 (ATPase, Ca++ transporting, cardiac muscle, slow twitch 2)
- Baz1b (bromodomain adjacent to zinc finger domain, 1B)
- Cap2 (cyclase associated actin cytoskeleton regulatory protein 2)
- Cav1 (caveolin 1, caveolae protein)
- Cav3 (caveolin 3)
- Chga (chromogranin A)
- Ckmt2 (creatine kinase, mitochondrial 2)
- Col1a2 (collagen, type I, alpha 2)
- Crk (Crk proto-oncogene, adaptor protein)
- Csrp3 (cysteine and glycine-rich protein 3)
- Des (desmin)
- Dsg2 (desmoglein 2)
- Dusp7 (dual specificity phosphatase 7)
- EDDM3A
- Efcab14 (EF-hand calcium binding domain 14)
- Fbxw5 (F-box and WD-40 domain protein 5)
- Fgf9 (fibroblast growth factor 9)
- Fkbp1a (FK506 binding protein 1a)
- Gaa (glucosidase, alpha, acid)
- Gab1 (growth factor receptor bound protein 2-associated protein 1)
- Gja1 (gap junction protein, alpha 1)
- Grem2 (gremlin 2, DAN family BMP antagonist)
- Hand2 (heart and neural crest derivatives expressed 2)
- Hbegf (heparin-binding EGF-like growth factor)
- Hells (helicase, lymphoid specific)
- Hey2 (hairy/enhancer-of-split related with YRPW motif 2)
- Hoxa3 (homeobox A3)
- Hrc (histidine rich calcium binding protein)
- Hycc1 (hyccin PI4KA lipid kinase complex subunit 1)
- Igf2r (insulin-like growth factor 2 receptor)
- Il6 (interleukin 6)
- Kcnj8 (potassium inwardly-rectifying channel, subfamily J, member 8)
- Klf15 (Kruppel-like transcription factor 15)
- Lama4 (laminin, alpha 4)
- Lamp2 (lysosomal-associated membrane protein 2)
- Ldb3 (LIM domain binding 3)
- Lmna (lamin A)
- Lmod2 (leiomodin 2 (cardiac))
- Lrrc10 (leucine rich repeat containing 10)
- Mapkap1 (mitogen-activated protein kinase associated protein 1)
- Mlip (muscular LMNA-interacting protein)
- Mmp2 (matrix metallopeptidase 2)
- Mybpc3 (myosin binding protein C, cardiac)
- Myh11 (myosin, heavy polypeptide 11, smooth muscle)
- Myh6 (myosin, heavy polypeptide 6, cardiac muscle, alpha)
- Myl7 (myosin, light polypeptide 7, regulatory)
- Myoz2 (myozenin 2)
- Ncam2 (neural cell adhesion molecule 2)
- Ncf1 (neutrophil cytosolic factor 1)
- Nexn (nexilin)
- Ngf (nerve growth factor)
- Nol3 (nucleolar protein 3 (apoptosis repressor with CARD domain))
- Nos3 (nitric oxide synthase 3, endothelial cell)
- Npr1 (natriuretic peptide receptor 1)
- Opa3 (optic atrophy 3)
- Pax3 (paired box 3)
- Pcdhgc3 (protocadherin gamma subfamily C, 3)
- Pdgfb (platelet derived growth factor subunit B)
- Pdlim3 (PDZ and LIM domain 3)
- Pdlim5 (PDZ and LIM domain 5)
- Plce1 (phospholipase C, epsilon 1)
- Pnpla2 (patatin-like phospholipase domain containing 2)
- Polg (polymerase (DNA directed), gamma)
- Ptger4 (prostaglandin E receptor 4 (subtype EP4))
- Ptpn11 (protein tyrosine phosphatase, non-receptor type 11)
- Rb1cc1 (RB1-inducible coiled-coil 1)
- Rbm20 (RNA binding motif protein 20)
- Scn5a (sodium channel, voltage-gated, type V, alpha)
- Slc4a1 (solute carrier family 4 (anion exchanger), member 1)
- Slc6a6 (solute carrier family 6 (neurotransmitter transporter, taurine), member 6)
- Slco2a1 (solute carrier organic anion transporter family, member 2a1)
- Sod2 (superoxide dismutase 2, mitochondrial)
- Ssr1 (signal sequence receptor, alpha)
- Synm (synemin, intermediate filament protein)
- Tbx20 (T-box 20)
- THUMPD3-AS1
- Timp3 (tissue inhibitor of metalloproteinase 3)
- Tnnt2 (troponin T2, cardiac)
- Ttn (titin)
- Vcan (versican)
- Wars1 (tryptophanyl-tRNA synthetase1)
- Ywhaq (tyrosine 3-monooxygenase/tryptophan 5-monooxygenase activation protein theta)
- Zdhhc2 (zinc finger, DHHC domain containing 2)
- Zfp280d (zinc finger protein 280D)
- Zmpste24 (zinc metallopeptidase, STE24)
